GO term: purine nucleobase metabolic process
Species: Caenorhabditis elegans
Database: Gene Ontology annotations
Description: The chemical reactions and pathways involving purine nucleobases, one of the two classes of nitrogen-containing ring compounds found in DNA and RNA, which include adenine and guanine.
Identifier: GO:0006144
Synonyms: purine base metabolic process; purine base metabolism
Parent terms: is a nucleobase metabolic process; is a purine-containing compound metabolic process
Child terms with annotated genes: purine nucleobase biosynthetic process (5); adenine metabolic process (2); guanine metabolic process (1); hypoxanthine metabolic process (2)
Aspect: biological process
Evidence codes: IBA biological aspect of ancestor; IEA electronic annotation

Genes annotated directly (3):
- adk-1 (Adenosine kinase): involved in, IBA
- R09H10.3 (putative 5-hydroxyisourate hydrolase R09H10.3): involved in, IEA; IBA
- ZK697.8 (putative 5-hydroxyisourate hydrolase ZK697.8): involved in, IEA; IBA

Further genes annotated to more specific terms (5):
- aprt-1 (Adenine phosphoribosyltransferase)
- hprt-1 (Hypoxanthine phosphoribosyltransferase)
- F38B6.4 (Phosphoribosylglycinamide formyltransferase)
- adah-1 (adenosine deaminase)
- ppat-1 (Amidophosphoribosyltransferase)
